Organism: Xenopus laevis
Source: Gene Ontology annotations
Aspect: molecular function
Evidence codes: IEA electronic annotation; ISS sequence or structural similarity

Genes annotated directly (1):
- ass1.L: enables, IEA; ISS

GO term: argininosuccinate synthase activity
Catalysis of the reaction: ATP + L-citrulline + L-aspartate = AMP + diphosphate + (N(omega)-L-arginino)succinate.
Identifier: GO:0004055
Parent terms: is a ligase activity, forming carbon-nitrogen bonds
